Protein export
Saccharomyces cerevisiae, YeastEnrichr library KEGG 2019

Set type: genes taking part in a curated pathway

Genes (22):
SRP54, IMP2, SEC62, SRP72, SPC3, SEC65, SRP68, SPC2, OXA1, SEC11, KAR2, SBH1, SSH1, SPC1, SRP14, SBH2, SEC63, SRP102, SRP101, IMP1, SEC61, SSS1
